Transcription factor: RPI1 (Rpi1p)
Species: Saccharomyces cerevisiae
Database: TFLink, small- and large-scale evidence

Targets (144):
- AIM17 (Aim17p)
- AIM19 (Aim19p)
- ARE2 (sterol acyltransferase)
- ATC1 (Atc1p)
- ATG31 (Atg31p)
- ATG33 (Atg33p)
- ATG5 (Atg5p)
- BAT2 (branched-chain-amino-acid transaminase BAT2)
- BIO2 (biotin synthase)
- BUB3 (Bub3p)
- CDC14 (phosphoprotein phosphatase CDC14)
- CDC21 (thymidylate synthase)
- CDC40 (Cdc40p)
- CDC5 (polo kinase CDC5)
- CHS1 (chitin synthase CHS1)
- CKS1 (cyclin-dependent protein kinase regulatory subunit CKS1)
- CLB1 (B-type cyclin CLB1)
- CSL4 (exosome non-catalytic core subunit CSL4)
- CTK3 (Ctk3p)
- CUP9 (Cup9p)
- DAT1 (Dat1p)
- DBP6 (putative ATP-dependent RNA helicase DBP6)
- DBP8 (ATP-dependent RNA helicase DBP8)
- DBR1 (RNA lariat debranching enzyme)
- DLT1 (Dlt1p)
- DPB4 (DNA polymerase epsilon noncatalytic subunit)
- DSE4 (endo-1,3(4)-beta-glucanase)
- DSN1 (MIND complex subunit DSN1)
- DXO1 (Dxo1p)
- FHN1 (Fhn1p)
- FRE5 (putative ferric-chelate reductase)
- FRT1 (Frt1p)
- GAD1 (glutamate decarboxylase GAD1)
- GAT2 (Gat2p)
- GCD14 (tRNA 1-methyladenosine methyltransferase subunit GCD14)
- GIS3 (Gis3p)
- GLC3 (1,4-alpha-glucan branching enzyme)
- GLK1 (glucokinase)
- GPX1 (glutathione peroxidase GPX1)
- GSY1 (glycogen (starch) synthase GSY1)
- GSY2 (glycogen (starch) synthase GSY2)
- GYP7 (GTPase-activating protein GYP7)
- GZF3 (Gzf3p)
- HFI1 (Hfi1p)
- HIF1 (Hif1p)
- HIR2 (Hir2p)
- HRK1 (putative serine/threonine protein kinase HRK1)
- HSP104 (chaperone ATPase HSP104)
- HSP30 (Hsp30p)
- IGD1 (Igd1p)
- IPI3 (chromatin-binding/pre-rRNA-processing protein IPI3)
- ISF1 (Isf1p)
- ISM1 (isoleucine--tRNA ligase ISM1)
- IZH2 (PAQR-type receptor)
- IZH4 (Izh4p)
- KIN1 (serine/threonine protein kinase KIN1)
- KRE6 (beta-glucan synthesis-associated protein KRE6)
- MEC1 (protein kinase MEC1)
- MET1 (uroporphyrinogen-III C-methyltransferase)
- MET4 (Met4p)
- MIA40 (Mia40p)
- MRX12 (Mrx12p)
- MSC7 (meiotic recombination directing protein)
- MSI1 (Msi1p)
- MSS1 (Mss1p)
- MTC1 (DUF5427 domain-containing protein MTC1)
- MTC2 (Mtc2p)
- NAF1 (RNA-binding snoRNP assembly protein)
- NAT1 (peptide alpha-N-acetyltransferase complex A subunit NAT1)
- NDD1 (Ndd1p)
- NDE1 (NADH-ubiquinone reductase (H(+)-translocating) NDE1)
- NDI1 (NADH-ubiquinone reductase (H(+)-translocating) NDI1)
- NET1 (Net1p)
- NNF1 (MIND complex subunit NNF1)
- NRG1 (transcriptional regulator NRG1)
- NUC1 (ribonuclease)
- NUM1 (Num1p)
- NUP100 (FG-nucleoporin NUP100)
- PAP2 (non-canonical poly(A) polymerase PAP2)
- PCL1 (Pcl1p)
- PCL2 (cyclin PCL2)
- PET8 (Pet8p)
- PGM2 (phosphoglucomutase PGM2)
- PHO5 (acid phosphatase PHO5)
- PMP3 (Pmp3p)
- PRX1 (thioredoxin peroxidase PRX1)
- PSR2 (putative phosphatase)
- PST1 (Pst1p)
- PTC7 (type 2C protein phosphatase PTC7)
- PTR2 (Ptr2p)
- PTR3 (Ptr3p)
- PUN1 (Pun1p)
- RPI1 (Rpi1p)
- RPN10 (proteasome regulatory particle base subunit RPN10)
- RRP45 (exosome non-catalytic core subunit RRP45)
- RTA1 (Rta1p)
- SAM4 (S-adenosylmethionine-homocysteine S-methyltransferase SAM4)
- SCT1 (bifunctional glycerol-3-phosphate/glycerone-phosphate O-acyltransferase SCT1)
- SDS24 (Sds24p)
- SEC9 (Sec9p)
- SFK1 (Sfk1p)
- SKI2 (SKI complex RNA helicase subunit SKI2)
- SLX5 (SUMO-targeted ubiquitin ligase complex subunit SLX5)
- SMB1 (mRNA splicing protein SMB1)
- SOK2 (Sok2p)
- SOL1 (Sol1p)
- SPC1 (signal peptidase complex subunit SPC1)
- SPI1 (Spi1p)
- STB1 (Stb1p)
- STF2 (ATPase-stabilizing factor family protein)
- STO1 (Sto1p)
- STP3 (Stp3p)
- SUT1 (Sut1p)
- SWI1 (Swi1p)
- SYM1 (ethanol metabolism protein)
- TFS1 (Tfs1p)
- TOM6 (Tom6p)
- TOS4 (Tos4p)
- TPO2 (spermine transporter)
- TPO4 (Tpo4p)
- TPS2 (trehalose-phosphatase TPS2)
- TRM5 (tRNA (guanine) methyltransferase)
- TRM8 (tRNA (guanine46-N7)-methyltransferase)
- TSL1 (trehalose 6-phosphate synthase/phosphatase complex subunit)
- TY1B-GR2
- UBX6 (Ubx6p)
- UGA2 (succinate-semialdehyde dehydrogenase (NAD(P)(+)))
- UIP3 (DUP240 family protein UIP3)
- USE1 (SNAP receptor USE1)
- UTP15 (snoRNA-binding rRNA-processing protein UTP15)
- VHR2 (Vhr2p)
- VTS1 (Vts1p)
- WHI2 (Whi2p)
- YCK1 (serine/threonine protein kinase YCK1)
- YCK3 (casein kinase YCK3)
- YDC1 (alkaline dihydroceramidase)
- YET3 (Yet3p)
- YOX1 (Yox1p)
- YPK2 (putative protein kinase YPK2)
- YPS1 (aspartyl protease)
- YPS3 (aspartyl protease)
- YRO2 (Yro2p)
- ZDS2 (Zds2p)
- ZPR1 (zinc finger-containing protein ZPR1)
